endocardial cushion morphogenesis
Canis lupus familiaris, Gene Ontology annotations

The process in which the anatomical structure of the endocardial cushion is generated and organized. The endocardial cushion is a specialized region of mesenchymal cells that will give rise to the heart septa and valves.

Identifier: GO:0003203
Parent terms: is a mesenchyme morphogenesis; part of heart morphogenesis; part of endocardial cushion development
Child terms with annotated genes: endocardial cushion formation (9); endocardial cushion fusion (4); inferior endocardial cushion morphogenesis (1)
Aspect: biological process
Evidence codes: IEA electronic annotation; ISS sequence or structural similarity

Genes annotated directly (1):
- SOX9 (SRY-box transcription factor 9): involved in, ISS

Genes annotated directly: involved in, IEA (9):
- TBX20 (T-box transcription factor 20)
- ISL1 (ISL LIM homeobox 1)
- BMPR1A (bone morphogenetic protein receptor type 1A)
- ENG (endoglin)
- NOTCH1 (notch receptor 1)
- ADAMTS5 (ADAM metallopeptidase with thrombospondin type 1 motif 5)
- TGFB2 (transforming growth factor beta 2)
- TBX2 (T-box transcription factor 2)
- HEYL (hes related family bHLH transcription factor with YRPW motif like)

Further genes annotated to more specific terms (7):
- TGFBR2 (transforming growth factor beta receptor 2)
- SNAI1 (snail family transcriptional repressor 1)
- NOG (noggin)
- GATA5 (GATA binding protein 5)
- SMAD4 (SMAD family member 4)
- BMP7 (bone morphogenetic protein 7)
- ACVR1 (activin A receptor type 1)
